# asymmetric Golgi ribbon formation

Organism: Rattus norvegicus
Source: Gene Ontology annotations
Aspect: biological process
Evidence codes: ISO sequence orthology

The asymmetric formation of a continuous ribbon of interconnected Golgi stacks of flat cisternae that contributes to the establishment of epithelial cell polarity.

Genes annotated directly (2):
- Golph3 (golgi phosphoprotein 3): involved in, ISO
- Myo18a (myosin XVIIIa): involved in, ISO

Identifier: GO:0090164
Parent terms: is a Golgi ribbon formation; part of establishment of epithelial cell polarity
